Gene set: Signaling of Hepatocyte Growth Factor Receptor Mus musculus WP193
Species: Mus musculus
Database: Enrichr library WikiPathways 2016
Set type: genes taking part in a curated pathway
Resource: http://www.wikipathways.org/index.php/Download_Pathways

Genes (34):
Crk Crkl Dock1 Fos Gab1 Grb2 Hras Itga1 Itgb1 Jun Elk1 Map2k1 Map2k2 Map4k1 Mapk1 Mapk3 Mapk8 Hgf Met Pik3ca Pak1 Pten Ptk2 Ptk2b Ptpn11 Pxn
Raf1 Rap1a Rap1b Rapgef1 Rasa1 Sos1 Src Stat3
